renovascular hypertension
Mus musculus, Alliance of Genome Resources disease annotations

Hypertension due to RENAL ARTERY OBSTRUCTION or compression.

Identifier: DOID:1591
Synonyms: Goldblatt Hypertension; Goldblatt Syndrome; renal vascular hypertension
Parent terms: is a renal hypertension
Evidence codes: IEA electronic annotation

Associated genes (39):
- Ace (angiotensin I converting enzyme): implicated via orthology, IEA based on Ace (Rno)
- Adm (adrenomedullin): marker via orthology, IEA based on ADM (Hsa)
- Adrb1 (adrenergic receptor, beta 1): implicated via orthology, IEA based on Adrb1 (Rno)
- Agtr1a (angiotensin II receptor, type 1a): implicated via orthology, IEA based on Agtr1a (Rno)
- Agtr1b (angiotensin II receptor, type 1b): marker via orthology, IEA based on Agtr1b (Rno)
- Agtr2 (angiotensin II receptor, type 2): implicated via orthology, IEA based on Agtr2 (Rno)
- Avpr1a (arginine vasopressin receptor 1A): marker via orthology, IEA based on Avpr1a (Rno)
- Camk2d (calcium/calmodulin-dependent protein kinase II, delta): marker via orthology, IEA based on Camk2d (Rno)
- Ccnd2 (cyclin D2): marker via orthology, IEA based on Ccnd2 (Rno)
- Cma1 (chymase 1, mast cell): marker via orthology, IEA based on Cma1 (Rno)
- Cxcl10 (C-X-C motif chemokine ligand 10): implicated via orthology, IEA based on Cxcl10 (Rno)
- Cxcr3 (C-X-C motif chemokine receptor 3): implicated via orthology, IEA based on Cxcr3 (Rno)
- Dyrk1a (dual-specificity tyrosine phosphorylation regulated kinase 1a): marker via orthology, IEA based on Dyrk1a (Rno)
- Eif4g2 (eukaryotic translation initiation factor 4, gamma 2): marker via orthology, IEA based on Eif4g2 (Rno)
- Fn1 (fibronectin 1): implicated via orthology, IEA based on Fn1 (Rno)
- G6pd2 (glucose-6-phosphate dehydrogenase 2): marker via orthology, IEA based on G6pd (Rno)
- G6pdx (glucose-6-phosphate dehydrogenase X-linked): marker via orthology, IEA based on G6pd (Rno)
- Gja1 (gap junction protein, alpha 1): marker via orthology, IEA based on Gja1 (Rno)
- Gja5 (gap junction protein, alpha 5): marker via orthology, IEA based on Gja5 (Rno)
- Havcr1 (hepatitis A virus cellular receptor 1): marker via orthology, IEA based on HAVCR1 (Hsa)
- Hdac8 (histone deacetylase 8): marker via orthology, IEA based on Hdac8 (Rno)
- Lama2 (laminin, alpha 2): marker via orthology, IEA based on Lama2 (Rno)
- Lcn2 (lipocalin 2): marker via orthology, IEA based on LCN2 (Hsa)
- Mpo (myeloperoxidase): marker via orthology, IEA based on Mpo (Rno)
- Nos1 (nitric oxide synthase 1, neuronal): marker via orthology, IEA based on Nos1 (Rno)
- Pdgfa (platelet derived growth factor, alpha): marker via orthology, IEA based on Pdgfa (Rno)
- Prl (prolactin): marker via orthology, IEA based on Prl (Rno)
- Ptger3 (prostaglandin E receptor 3 (subtype EP3)): marker via orthology, IEA based on Ptger3 (Rno)
- Ptgs1 (prostaglandin-endoperoxide synthase 1): implicated via orthology, IEA based on Ptgs1 (Rno)
- Rela (Rela proto-oncogene, NFKB subunit): marker via orthology, IEA based on Rela (Rno)
- Ren1 (renin 1 structural): marker via orthology, IEA based on REN (Hsa)
- Ren2 (renin 2 tandem duplication of Ren1): marker via orthology, IEA based on REN (Hsa)
- Slc9a1 (solute carrier family 9 (sodium/hydrogen exchanger), member 1): marker via orthology, IEA based on Slc9a1 (Rno)
- Slc9a3 (solute carrier family 9 (sodium/hydrogen exchanger), member 3): marker via orthology, IEA based on Slc9a3 (Rno)
- Spp1 (secreted phosphoprotein 1): implicated via orthology, IEA based on Spp1 (Rno)
- Srsf1 (serine and arginine-rich splicing factor 1): marker via orthology, IEA based on Srsf1 (Rno)
- Timd2 (T cell immunoglobulin and mucin domain containing 2): marker via orthology, IEA based on HAVCR1 (Hsa)
- Timd5 (T cell immunoglobulin and mucin domain containing 5): marker via orthology, IEA based on HAVCR1 (Hsa)
- Timd6 (T cell immunoglobulin and mucin domain containing 6): marker via orthology, IEA based on HAVCR1 (Hsa)
